Organism: Homo sapiens
Source: Harmonizome dataset HMDB Metabolites of Enzymes
Set type: metabolite
Association: protein-metabolite associations by manual literature curation
Measurement: association by literature curation

Genes (34):
- APOA1 (apolipoprotein A1)
- APOA4 (apolipoprotein A4)
- APOA5 (apolipoprotein A5)
- APOB (apolipoprotein B)
- APOC3 (apolipoprotein C3)
- APOE (apolipoprotein E)
- CD36 (CD36 molecule (CD36 blood group))
- CEL (carboxyl ester lipase)
- CES1 (carboxylesterase 1)
- CETP (cholesteryl ester transfer protein)
- CPT1A (carnitine palmitoyltransferase 1A)
- CPT1B (carnitine palmitoyltransferase 1B)
- CPT2 (carnitine palmitoyltransferase 2)
- DGAT1 (diacylglycerol O-acyltransferase 1)
- DGAT2 (diacylglycerol O-acyltransferase 2)
- LIPA (lipase A, lysosomal acid type)
- LIPC (lipase C, hepatic type)
- LIPE (lipase E, hormone sensitive type)
- LIPF (lipase F, gastric type)
- LIPG (lipase G, endothelial type)
- LPL (lipoprotein lipase)
- MGLL (monoglyceride lipase)
- MOGAT1 (monoacylglycerol O-acyltransferase 1)
- MOGAT2 (monoacylglycerol O-acyltransferase 2)
- MOGAT3 (monoacylglycerol O-acyltransferase 3)
- MTTP (microsomal triglyceride transfer protein)
- P4HB (prolyl 4-hydroxylase subunit beta)
- PLB1 (phospholipase B1)
- PNLIP (pancreatic lipase)
- PNLIPRP1 (pancreatic lipase related protein 1)
- PNLIPRP2 (pancreatic lipase related protein 2 (gene/pseudogene))
- PNPLA3 (patatin like domain 3, 1-acylglycerol-3-phosphate O-acyltransferase)
- PNPLA4 (patatin like domain 4, phospholipase and triacylglycerol lipase)
- SLC27A1 (solute carrier family 27 member 1)

Gene set: TG(14:0/24:1(15Z)/14:0)
Link: http://www.hmdb.ca/metabolites/HMDB42481
